Organism: Mus musculus
Source: Gene Ontology annotations
Aspect: biological process
Evidence codes: IDA direct assay; IEA electronic annotation; IGI genetic interaction; IMP mutant phenotype; ISO sequence orthology

Genes annotated directly (11):
- Chrm3 (cholinergic receptor, muscarinic 3, cardiac): involved in, IMP (occurs in type B pancreatic cell; positively regulates insulin secretion) PMID:16753580; IDA (occurs in type B pancreatic cell; positively regulates insulin secretion) PMID:20440069
- Prkcb (protein kinase C, beta): involved in, IDA PMID:27226533
- Gna11 (guanine nucleotide binding protein, alpha 11): involved in, IGI with Gna11 PMID:20440069; IGI with Gnaq (occurs in type B pancreatic cell; positively regulates insulin secretion) PMID:20440069; IEA
- Stim1 (stromal interaction molecule 1): involved in, IDA PMID:18452988
- Anxa7 (annexin A7): acts upstream of or within positive effect, IMP PMID:10570150
- Trpc1 (transient receptor potential cation channel, subfamily C, member 1): involved in, ISO PMID:26494622
- Itpr1 (inositol 1,4,5-trisphosphate receptor 1): involved in, IGI with Anxa7 PMID:10570150
- Gnaq (guanine nucleotide binding protein, alpha q polypeptide): involved in, IGI with Gna11 (occurs in type B pancreatic cell; positively regulates insulin secretion) PMID:20440069; IGI with Gnaq PMID:20440069; IEA
- Gna14 (guanine nucleotide binding protein, alpha 14): involved in, IEA
- Orai1 (ORAI calcium release-activated calcium modulator 1): involved in, ISO PMID:26494622
- Plcb1 (phospholipase C, beta 1): involved in, IGI with Anxa7 PMID:10570150; IMP PMID:31268747

GO term: phospholipase C-activating G protein-coupled acetylcholine receptor signaling pathway
A phospholipase C-activating G protein-coupled receptor signaling pathway initiated by acetylcholine binding to its receptor on the surface of a target cell, and ending with the regulation of a downstream cellular process, e.g. transcription.
Identifier: GO:0007207
Synonyms: activation of phospholipase C activity by muscarinic acetylcholine receptor signalling pathway; muscarinic receptor signaling pathway via activation of PLC; phospholipase C-activating G-protein coupled acetylcholine receptor signaling pathway
Parent terms: is a phospholipase C-activating G protein-coupled receptor signaling pathway; is a G protein-coupled acetylcholine receptor signaling pathway
